Organism: Rattus norvegicus
Source: Gene Ontology annotations
Aspect: biological process
Evidence codes: IBA biological aspect of ancestor; IEA electronic annotation; ISO sequence orthology; ISS sequence or structural similarity

Genes annotated directly (7):
- Foxa2 (forkhead box A2): acts upstream of or within, ISO | involved in, ISS
- Ihh (Indian hedgehog signaling molecule): acts upstream of or within, ISO | involved in, IBA; IEA
- Shh (sonic hedgehog signaling molecule): acts upstream of or within, ISO | involved in, ISS; IBA; IEA
- Six1 (SIX homeobox 1): involved in, IEA
- Six2 (SIX homeobox 2): involved in, IEA
- Sox9 (SRY-box transcription factor 9): acts upstream of or within, ISO | involved in, ISS
- Tbx6 (T-box transcription factor 6): acts upstream of or within, ISO | involved in, IBA

Genes annotated directly: involved in, IBA (14):
Apc, Dhh, Mga, Tbr1, Tbx10, Tbx15, Tbx18, Tbx2, Tbx20, Tbx21, Tbx22, Tbx3, Tbx5, Tbxt

Genes annotated directly: acts upstream of or within, ISO (19):
Abcg2, Blvrb, Bmpr2, Cdon, Ctnnb1, Fkbp8, Itgb1, Nkx2-3, Notch1, Otx2, Pou1f1, Prdm14, Psen1, Psen2, Smo, Sox2, Tbx1, Tead4, Tlx3

Further genes annotated to more specific terms (54):
- Ascl1 (achaete-scute family bHLH transcription factor 1)
- Atoh1 (atonal bHLH transcription factor 1)
- Dbx1 (developing brain homeobox 1)
- Dll1 (delta like canonical Notch ligand 1)
- Dmrt3 (doublesex and mab-3 related transcription factor 3)
- Dmrta2 (DMRT-like family A2)
- Ehmt2 (euchromatic histone lysine methyltransferase 2)
- Eomes (eomesodermin)
- Eya1 (EYA transcriptional coactivator and phosphatase 1)
- Fev (FEV transcription factor, ETS family member)
- Flvcr2 (FLVCR choline and putative heme transporter 2)
- Foxa1 (forkhead box A1)
- Foxi3 (forkhead box I3)
- Gli2 (GLI family zinc finger 2)
- Gsc (goosecoid homeobox)
- Gsx2 (GS homeobox 2)
- Hnf1b (HNF1 homeobox B)
- Hoxa11 (homeobox A11)
- Hoxa13 (homeo box A13)
- Hoxc10 (homeo box C10)
- Hoxd10 (homeo box D10)
- Isl1 (ISL LIM homeobox 1)
- Isl2 (ISL LIM homeobox 2)
- Lhx3 (LIM homeobox 3)
- Lmo4 (LIM domain only 4)
- Mir125a (microRNA 125a)
- Mnx1 (motor neuron and pancreas homeobox 1)
- Myl2 (myosin light chain 2)
- Myt1l (myelin transcription factor 1-like)
- Nanog (Nanog homeobox)
- Nfia (nuclear factor I/A)
- Nfib (nuclear factor I/B)
- Nfix (nuclear factor I X)
- Nkx2-2 (NK2 homeobox 2)
- Nodal (nodal growth differentiation factor)
- Ntrk3 (neurotrophic receptor tyrosine kinase 3)
- Olig2 (oligodendrocyte transcription factor 2)
- Olig3 (oligodendrocyte transcription factor 3)
- Pax2 (paired box 2)
- Pax6 (paired box 6)
- Pou3f2 (POU class 3 homeobox 2)
- Pou4f1 (POU class 4 homeobox 1)
- Pou5f1 (POU class 5 homeobox 1)
- Prdm12 (PR/SET domain 12)
- Ptch1 (patched 1)
- Ptch2 (patched 2)
- Rbpj (recombination signal binding protein for immunoglobulin kappa J region)
- Smad4 (SMAD family member 4)
- Sox1 (SRY-box transcription factor 1)
- Sox17 (SRY-box transcription factor 17)
- Sox18 (SRY-box transcription factor 18)
- Sox6 (SRY-box transcription factor 6)
- Sptbn4 (spectrin, beta, non-erythrocytic 4)
- Tenm4 (teneurin transmembrane protein 4)

GO term: cell fate specification
The cellular developmental process involved in cell fate commitment in which the cell is designated to follow a developmental path, unless they receive extrinsic cues that direct an alternative fate.
Identifier: GO:0001708
Parent terms: is a cellular developmental process; part of cell fate commitment
Child terms with annotated genes: endodermal cell fate specification (6); mesodermal cell fate specification (5); epidermal cell fate specification (4); glial cell fate specification (8); muscle cell fate specification (1); neuron fate specification (36); stem cell fate specification (3); cell fate specification involved in pattern specification (5); endothelial cell fate specification (5); cardiac cell fate specification (2)
